# negative regulation of catalytic activity

Organism: Homo sapiens
Source: Harmonizome dataset GO Biological Process Annotations 2015
Set type: biological process

Any process that stops or reduces the activity of an enzyme. (Gene Ontology, GO_0043086)

Genes (733):
A2M, ABCA7, ABCE1, ABL1, ADAR, ADARB1, ADIPOQ, ADRA2A, AGT, AHSG, AIDA, AIP, AJUBA, AKT1, AKT1S1, AMBP, AMOT, ANAPC1, ANAPC10, ANAPC11, ANAPC2, ANAPC4, ANAPC5, ANAPC7, ANGPTL3,
ANGPTL4, ANOS1, ANP32E, ANXA1, ANXA2, ANXA3, ANXA4, ANXA5, APBA3, APC, APCS, APLP2, APOA1, APOA2, APOC1, APOC2, APOC3, APOE, APP, AQP1, ARFGEF1, ARFGEF3, ARL2, ARPP19, ARRB1,
ARRB2, ATP2B4, ATP5IF1, ATP7A, AVP, AZIN1, BAG4, BAG5, BCAS3, BCL2L12, BICD1, BIRC2, BIRC3, BIRC5, BIRC6, BIRC7, BIRC8, BMP4, BMP7, BST2, BUB1B, BUB3, C3, C5, CABIN1,
CABP1, CAMK2N1, CAMK2N2, CAMSAP3, CAND1, CARD16, CARD17P, CARD18, CASP3, CAST, CAV1, CAV3, CBLC, CCAR2, CCDC8, CCR2, CD109, CD27, CD2BP2, CD300A, CD44, CD46, CDC16, CDC20, CDC23,
CDC26, CDC27, CDC42SE1, CDK5RAP1, CDK5RAP3, CDKN1A, CDKN1B, CDKN1C, CDKN2A, CDKN2B, CDKN2C, CDKN2D, CEBPA, CEP43, CERS1, CHCHD10, CHORDC1, CHP1, CIB1, CISH, CLN3, CLN8, CMYA5, CNR1, CNR2,
CNST, COL28A1, COL4A3, COL6A3, COL7A1, COX11, CPAMD8, CPEB2, CR1, CRB2, CRIM1, CRIPAK, CRY2, CRYAB, CSK, CSN2, CSNK2A1, CSRNP2, CSRNP3, CST1, CST11, CST2, CST3, CST4, CST5,
CST6, CST7, CST8, CST9, CST9L, CSTA, CSTB, CSTL1, CYP27B1, DAB2IP, DAOA, DBNDD2, DDX3X, DEPTOR, DGKI, DGKZ, DHCR24, DLG2, DLG3, DNAJA1, DNAJB6, DNAJC3, DPEP1, DRD2, DRD3,
DRD4, DRD5, DUS2, DUSP1, DUSP10, DUSP14, DUSP16, DUSP18, DUSP19, DUSP2, DUSP21, DUSP22, DUSP26, DUSP3, DUSP4, DUSP5, DUSP6, DUSP7, DUSP8, DUSP9, DVL1, ECM1, EDNRB, EGLN1, EIF4A2,
ELFN1, ELFN2, ELL, ENSA, EPHA1, ERRFI1, F11R, FABP1, FABP4, FAF2, FARP1, FBXO5, FBXO7, FETUB, FICD, FKBP15, FKBP1A, FKBP1B, FNIP1, FOXA2, FURIN, FZD10, FZR1, GABBR1, GABBR2,
GADD45A, GADD45B, GADD45G, GALR1, GALR2, GALR3, GAS6, GBA1, GCHFR, GCKR, GFI1, GLA, GMFB, GMFG, GMIP, GNAI2, GNAI3, GNAQ, GNAT1, GPATCH2, GPC3, GPI, GPR87, GPS1, GPS2,
GPX1, GRM2, GRM3, GRXCR1, GSK3A, GSK3B, GSTP1, GZMA, HDAC6, HERPUD1, HEXIM1, HEXIM2, HGF, HHEX, HIPK3, HMGCR, HMSD, HP, HPN, HRAS, HRG, HRH3, HRH4, HSPB1, HSPBP1,
HYAL2, IBTK, IFI16, IFI6, IFIT1, IGBP1, IGF1R, IL13, IL1B, IL24, IL6, IL7, ILK, INCA1, INPP5K, INS, INTS1, IPO5, IQGAP1, IQGAP2, IRAK3, IRS2, ITGB1BP1, ITIH1, ITIH2,
ITIH3, ITIH4, ITIH5, ITIH6, KAT2B, KDM5A, KLF4, KNG1, KNL1, LAMTOR5, LATS1, LATS2, LAX1, LCN1, LEF1, LEPR, LIMK1, LMTK2, LMTK3, LRP5, LRP6, LRRK2, LTB4R2, LTF, LXN,
LYN, MACROH2A1, MAD2L1, MAD2L2, MAP2K5, MAPK7, MAPK8IP1, MARF1, MASTL, MBIP, MDM2, MEN1, MICAL1, MIDN, MLLT1, MMP9, MPHOSPH10, MRTFA, MT3, MVP, MYO1D, MYOCD, NAIP, NCK1, NCKAP1L,
NEIL1, NES, NF1, NF2, NFKB1, NGF, NHERF4, NIFK, NIPSNAP2, NLE1, NLRC4, NOL3, NOS1, NOS3, NOSIP, NOTCH1, NPM1, NPR3, NPRL2, NQO1, NR2F2, NUP62, OAZ1, OAZ2, OAZ3,
OPRM1, OPRPN, OXA1L, P2RY13, PAK2, PALM, PAM16, PAPLN, PAQR3, PARK7, PAX2, PCDH11X, PCID2, PCIF1, PCSK1N, PDC, PDCD4, PDE6D, PDE6G, PDE6H, PDPK1, PEBP1, PHACTR1, PHACTR2, PHACTR3,
PHPT1, PI15, PI16, PI3, PICALM, PIF1, PIK3IP1, PINLYP, PINX1, PKIA, PKIB, PKIG, PKMYT1, PLA2R1, PLAUR, PLIN5, PLK1, PLN, PLXNB3, PML, POR, POT1, PPARG, PPIF, PPM1E,
PPM1F, PPME1, PPP1R10, PPP1R11, PPP1R12A, PPP1R14A, PPP1R14B, PPP1R14C, PPP1R14D, PPP1R15A, PPP1R17, PPP1R1A, PPP1R1B, PPP1R1C, PPP1R2, PPP1R26, PPP1R27, PPP1R35, PPP1R36, PPP1R37, PPP1R8, PPP1R9B, PPP2CA, PPP2R1A, PPP2R5A,
PPP4R4, PRDX3, PRDX5, PRKAG2, PRKAR1A, PRKAR1B, PRKAR2A, PRKAR2B, PRKCA, PRKCD, PRKCZ, PRKN, PRKRIP1, PROS1, PRPSAP1, PRPSAP2, PSEN1, PSMA1, PSMA2, PSMA3, PSMA4, PSMA5, PSMA6, PSMA7, PSMB1,
PSMB10, PSMB2, PSMB3, PSMB4, PSMB5, PSMB6, PSMB7, PSMB8, PSMB9, PSMC1, PSMC2, PSMC3, PSMC4, PSMC5, PSMC6, PSMD1, PSMD10, PSMD11, PSMD12, PSMD13, PSMD14, PSMD2, PSMD3, PSMD4, PSMD5,
PSMD6, PSMD7, PSMD8, PSMD9, PSME1, PSME2, PSME3, PSMF1, PTEN, PTK6, PTN, PTPA, PTPN1, PTPN6, PTPRC, PTPRJ, PTPRN2, PTTG1, PTX3, PXK, PYCARD, PYDC1, R3HDML, RACK1, RAF1,
RAG1, RANBP2, RASA4, RB1, RBM26, RCC2, RECK, RENBP, RFFL, RGS14, RGS2, RGS3, RGS4, RHOH, RIMBP2, RNF34, RNH1, RPS27A, RPS6KA1, RPS6KA3, RRP1B, RTKN, SAG, SCG5, SCGB1A1,
SEMA4D, SERPINA1, SERPINA10, SERPINA11, SERPINA12, SERPINA3, SERPINA4, SERPINA5, SERPINA6, SERPINA7, SERPINA9, SERPINB1, SERPINB10, SERPINB11, SERPINB12, SERPINB13, SERPINB2, SERPINB3, SERPINB4, SERPINB5, SERPINB6, SERPINB7, SERPINB8, SERPINB9, SERPINC1,
SERPIND1, SERPINE1, SERPINE2, SERPINE3, SERPINF1, SERPINF2, SERPING1, SERPINH1, SERPINI1, SERPINI2, SET, SFI1, SFN, SFRP1, SFRP2, SFRP5, SH2D4A, SH3BP4, SH3BP5, SH3RF1, SH3RF2, SIAH2, SIRT1, SLC7A14, SLIT2,
SLN, SLPI, SMAD7, SMPD1, SMYD3, SNCA, SNCB, SNX6, SOCS1, SOCS2, SOCS3, SOCS4, SOCS5, SOCS6, SOCS7, SORL1, SORT1, SPINK1, SPINK13, SPINK14, SPINK2, SPINK4, SPINK5, SPINK6, SPINK7,
SPINK8, SPINK9, SPINT1, SPINT2, SPINT3, SPINT4, SPOCD1, SPOCK1, SPOCK3, SPP2, SPRED1, SPRED2, SPRED3, SPRY1, SPRY2, SPRY4, SRC, SRCIN1, SSPOP, STK38, SYTL2, TAF7, TAOK3, TARBP2, TERF1,
TERF2, TESC, TFAP2B, TFAP4, TFPI, TFPI2, TGFB2, THBS1, THY1, TIMP1, TIMP2, TIMP3, TIMP4, TIPRL, TLR9, TMBIM1, TMBIM6, TMED2, TMEM132D, TMEM225, TNF, TNFAIP3, TNFAIP8, TNFSF14, TNK2,
TNNI3, TNNT2, TP53, TP73, TRIAP1, TRIB1, TRIB2, TRIB3, TRIM27, TSC2, TSKS, TXNIP, UBA52, UBASH3B, UBB, UBC, UBE2C, UBE2D1, UBE2E1, UBN1, UCHL1, UCHL5, UGT1A1, UGT1A7, UGT1A8,
UMODL1, URI1, USP14, USP17L2, USP44, USP47, VEGFA, VIL1, VTN, WDR81, WDTC1, WEE2, WFDC1, WFDC10A, WFDC10B, WFDC12, WFDC13, WFDC2, WFDC3, WFDC5, WFDC8, WFIKKN1, WFIKKN2, WNK1, WNT9A,
WWTR1, XIAP, YWHAG, ZCCHC9, ZFYVE1, ZFYVE28, ZGPAT, ZNF675

Link: http://amigo.geneontology.org/amigo/term/GO:0043086
